Organism: Homo sapiens
Source: miEAA, miRTarBase mature

microRNAs (2):
hsa-miR-1260b, hsa-miR-92a-3p

microRNA set: SNF8
